CASKIN2
Homo sapiens, Harmonizome dataset Pathway Commons Protein-Protein Interactions

CASK interacting protein 2. This gene encodes a large protein that contains six ankyrin repeats, as well as a Src homology 3 (SH3) domain and two sterile alpha motif (SAM) domains, which may be involved in protein-protein interactions. The C-terminal portion of this protein is proline-rich and contains a conserved region. A related protein interacts with calcium/calmodulin-dependent serine protein kinase (CASK). Alternative splicing results in multiple transcript variants. [provided by RefSeq, Mar 2013] (NCBI Entrez Gene Database, 57513)

Link: http://www.ncbi.nlm.nih.gov/gene/57513
Set type: interacting protein
Association: protein-protein associations from low-throughput or high-throughput protein-protein interaction data
Measurement: association by data aggregation

Genes (3):
NRF1, SH3KBP1, UBC
